microRNA set: EME2
Species: Homo sapiens
Database: miEAA, NPInter precursor

microRNAs (10):
- hsa-mir-107
- hsa-mir-6807
- hsa-mir-181c
- hsa-mir-150
- hsa-mir-210
- hsa-mir-6838
- hsa-mir-320a
- hsa-mir-24-1
- hsa-mir-222
- hsa-mir-196a-2
